N-terminal acetyltransferase c complex (NATC)
Drosophila melanogaster, FlyBase gene groups

Identifier: FBgg0000653
Parent terms: subgroup of N-terminal acetyltransferase complexes (NAT-CPX)

Members (3):
- Naa35 (N(alpha)-acetyltransferase 35)
- Sbat (Sabbat)
- Naa30A (N(alpha)-acetyltransferase 30 A)
